decreased glycosylated hemoglobin level
Mus musculus, Mouse Genome Informatics, Mammalian Phenotype annotations of single-gene genotypes

lower than normal blood concentration of a modified form of hemoglobin with an attached saccharide molecule

Identifier: MP:0006352
Synonyms: decreased glycosylated haemoglobin A1c level; decreased glycosylated haemoglobin level; decreased glycosylated hemoglobin A1c level; decreased HbA1c level; reduced glycosylated haemoglobin level; reduced glycosylated hemoglobin level
Parent terms: is a abnormal glycosylated hemoglobin level; is a decreased circulating protein level

Genes whose perturbation gives this phenotype (2):
- Gria1 (glutamate receptor, ionotropic, AMPA1 (alpha 1)): Gria1<tm1Lex>/Gria1<tm1Lex>
- Gypc (glycophorin C): Gypc<em1(IMPC)Rbrc>/Gypc<em1(IMPC)Rbrc>
